negative regulation of oxidative stress-induced intrinsic apoptotic signaling pathway (GO:1902176)
Homo sapiens, miEAA, GO Annotations indirect mature

microRNAs (455):
hsa-let-7a-5p, hsa-let-7b-5p, hsa-let-7c-5p, hsa-let-7d-5p, hsa-let-7e-5p, hsa-let-7f-5p, hsa-let-7g-5p, hsa-let-7i-5p, hsa-miR-1-3p, hsa-miR-100-5p, hsa-miR-105-5p, hsa-miR-106a-5p, hsa-miR-106b-3p, hsa-miR-106b-5p, hsa-miR-10a-3p, hsa-miR-10b-5p, hsa-miR-1179, hsa-miR-1184, hsa-miR-1200, hsa-miR-1226-3p, hsa-miR-1236-5p, hsa-miR-124-3p, hsa-miR-1249-5p, hsa-miR-1252-3p, hsa-miR-1252-5p,
hsa-miR-125a-5p, hsa-miR-125b-1-3p, hsa-miR-125b-5p, hsa-miR-126-3p, hsa-miR-1263, hsa-miR-1265, hsa-miR-127-3p, hsa-miR-1275, hsa-miR-128-1-5p, hsa-miR-128-2-5p, hsa-miR-128-3p, hsa-miR-1283, hsa-miR-1285-5p, hsa-miR-1287-5p, hsa-miR-1302, hsa-miR-1307-3p, hsa-miR-130a-5p, hsa-miR-132-3p, hsa-miR-132-5p, hsa-miR-133b, hsa-miR-1343-3p, hsa-miR-138-5p, hsa-miR-142-5p, hsa-miR-143-3p, hsa-miR-144-3p,
hsa-miR-144-5p, hsa-miR-145-3p, hsa-miR-146a-3p, hsa-miR-148b-3p, hsa-miR-149-3p, hsa-miR-150-3p, hsa-miR-153-3p, hsa-miR-155-3p, hsa-miR-155-5p, hsa-miR-17-3p, hsa-miR-17-5p, hsa-miR-181a-5p, hsa-miR-181b-5p, hsa-miR-181c-3p, hsa-miR-181c-5p, hsa-miR-183-3p, hsa-miR-184, hsa-miR-185-3p, hsa-miR-185-5p, hsa-miR-186-3p, hsa-miR-188-5p, hsa-miR-18a-3p, hsa-miR-18a-5p, hsa-miR-1911-3p, hsa-miR-1914-3p,
hsa-miR-192-3p, hsa-miR-192-5p, hsa-miR-193b-3p, hsa-miR-196b-5p, hsa-miR-197-3p, hsa-miR-1976, hsa-miR-199a-3p, hsa-miR-199a-5p, hsa-miR-199b-3p, hsa-miR-199b-5p, hsa-miR-19a-3p, hsa-miR-200a-5p, hsa-miR-200b-3p, hsa-miR-200b-5p, hsa-miR-200c-3p, hsa-miR-202-3p, hsa-miR-203a-3p, hsa-miR-204-5p, hsa-miR-2054, hsa-miR-206, hsa-miR-20a-5p, hsa-miR-20b-5p, hsa-miR-211-5p, hsa-miR-2116-3p, hsa-miR-212-3p,
hsa-miR-215-5p, hsa-miR-216a-5p, hsa-miR-217-5p, hsa-miR-218-5p, hsa-miR-22-3p, hsa-miR-221-3p, hsa-miR-222-3p, hsa-miR-222-5p, hsa-miR-23a-3p, hsa-miR-23b-3p, hsa-miR-23c, hsa-miR-24-3p, hsa-miR-26a-5p, hsa-miR-26b-5p, hsa-miR-27a-3p, hsa-miR-27a-5p, hsa-miR-27b-3p, hsa-miR-296-3p, hsa-miR-29c-3p, hsa-miR-301a-5p, hsa-miR-301b-5p, hsa-miR-302a-3p, hsa-miR-302b-3p, hsa-miR-302c-3p, hsa-miR-302d-3p,
hsa-miR-30a-5p, hsa-miR-30c-1-3p, hsa-miR-30c-2-3p, hsa-miR-31-3p, hsa-miR-3120-3p, hsa-miR-3121-3p, hsa-miR-3123, hsa-miR-3125, hsa-miR-3129-5p, hsa-miR-3130-3p, hsa-miR-3135b, hsa-miR-3144-3p, hsa-miR-3148, hsa-miR-3159, hsa-miR-3190-3p, hsa-miR-3191-5p, hsa-miR-3200-3p, hsa-miR-320a-3p, hsa-miR-320b, hsa-miR-323a-5p, hsa-miR-324-5p, hsa-miR-326, hsa-miR-328-5p, hsa-miR-329-3p, hsa-miR-330-5p,
hsa-miR-331-3p, hsa-miR-331-5p, hsa-miR-339-5p, hsa-miR-340-5p, hsa-miR-342-3p, hsa-miR-342-5p, hsa-miR-34a-3p, hsa-miR-34a-5p, hsa-miR-3605-5p, hsa-miR-3611, hsa-miR-362-3p, hsa-miR-363-5p, hsa-miR-3646, hsa-miR-3659, hsa-miR-365a-3p, hsa-miR-365b-3p, hsa-miR-3671, hsa-miR-3681-5p, hsa-miR-369-3p, hsa-miR-3690, hsa-miR-373-3p, hsa-miR-374a-5p, hsa-miR-374b-5p, hsa-miR-376b-5p, hsa-miR-376c-5p,
hsa-miR-377-3p, hsa-miR-378a-3p, hsa-miR-378b, hsa-miR-378c, hsa-miR-378d, hsa-miR-378e, hsa-miR-378f, hsa-miR-378h, hsa-miR-378i, hsa-miR-382-3p, hsa-miR-383-3p, hsa-miR-3907, hsa-miR-3914, hsa-miR-3916, hsa-miR-3941, hsa-miR-3944-5p, hsa-miR-409-3p, hsa-miR-409-5p, hsa-miR-410-3p, hsa-miR-412-3p, hsa-miR-421, hsa-miR-422a, hsa-miR-423-5p, hsa-miR-425-5p, hsa-miR-4254,
hsa-miR-4260, hsa-miR-4266, hsa-miR-4272, hsa-miR-4282, hsa-miR-4289, hsa-miR-429, hsa-miR-4298, hsa-miR-4299, hsa-miR-4302, hsa-miR-4306, hsa-miR-432-5p, hsa-miR-4324, hsa-miR-4325, hsa-miR-4418, hsa-miR-4424, hsa-miR-4433a-3p, hsa-miR-4433b-5p, hsa-miR-4434, hsa-miR-4436b-3p, hsa-miR-4445-3p, hsa-miR-4446-5p, hsa-miR-4456, hsa-miR-4458, hsa-miR-4471, hsa-miR-4474-5p,
hsa-miR-4476, hsa-miR-4482-3p, hsa-miR-4491, hsa-miR-4495, hsa-miR-449a, hsa-miR-449b-5p, hsa-miR-4500, hsa-miR-450a-2-3p, hsa-miR-450b-3p, hsa-miR-4516, hsa-miR-451a, hsa-miR-4531, hsa-miR-455-3p, hsa-miR-4632-5p, hsa-miR-4638-3p, hsa-miR-4644, hsa-miR-4646-3p, hsa-miR-4651, hsa-miR-4657, hsa-miR-4662a-3p, hsa-miR-4662a-5p, hsa-miR-4664-5p, hsa-miR-4665-5p, hsa-miR-4668-5p, hsa-miR-4678,
hsa-miR-4684-3p, hsa-miR-4689, hsa-miR-4695-3p, hsa-miR-4698, hsa-miR-4709-5p, hsa-miR-4713-3p, hsa-miR-4714-3p, hsa-miR-4738-3p, hsa-miR-4742-3p, hsa-miR-4742-5p, hsa-miR-4752, hsa-miR-4755-5p, hsa-miR-4757-3p, hsa-miR-4764-5p, hsa-miR-4765, hsa-miR-4767, hsa-miR-4780, hsa-miR-4786-3p, hsa-miR-4789-3p, hsa-miR-4793-3p, hsa-miR-4802-3p, hsa-miR-4803, hsa-miR-483-3p, hsa-miR-484, hsa-miR-490-5p,
hsa-miR-494-3p, hsa-miR-495-3p, hsa-miR-496, hsa-miR-5006-3p, hsa-miR-500a-3p, hsa-miR-501-3p, hsa-miR-502-3p, hsa-miR-503-3p, hsa-miR-505-3p, hsa-miR-506-5p, hsa-miR-509-3-5p, hsa-miR-509-5p, hsa-miR-513b-5p, hsa-miR-5189-3p, hsa-miR-518a-5p, hsa-miR-518c-5p, hsa-miR-5191, hsa-miR-5192, hsa-miR-5194, hsa-miR-519d-3p, hsa-miR-519d-5p, hsa-miR-520c-3p, hsa-miR-520d-5p, hsa-miR-524-5p, hsa-miR-526b-3p,
hsa-miR-527, hsa-miR-539-5p, hsa-miR-542-3p, hsa-miR-543, hsa-miR-544a, hsa-miR-544b, hsa-miR-545-3p, hsa-miR-548aa, hsa-miR-548ac, hsa-miR-548aj-5p, hsa-miR-548ap-3p, hsa-miR-548as-3p, hsa-miR-548at-3p, hsa-miR-548at-5p, hsa-miR-548ay-3p, hsa-miR-548bb-3p, hsa-miR-548c-3p, hsa-miR-548d-3p, hsa-miR-548g-5p, hsa-miR-548h-3p, hsa-miR-548p, hsa-miR-548q, hsa-miR-548t-3p, hsa-miR-548v, hsa-miR-548x-5p,
hsa-miR-548z, hsa-miR-551b-5p, hsa-miR-552-3p, hsa-miR-5572, hsa-miR-5586-3p, hsa-miR-5590-3p, hsa-miR-5591-3p, hsa-miR-561-5p, hsa-miR-5681b, hsa-miR-5683, hsa-miR-5689, hsa-miR-5692b, hsa-miR-5692c, hsa-miR-570-3p, hsa-miR-5703, hsa-miR-577, hsa-miR-583, hsa-miR-593-3p, hsa-miR-603, hsa-miR-6068, hsa-miR-6077, hsa-miR-608, hsa-miR-610, hsa-miR-6124, hsa-miR-614,
hsa-miR-615-3p, hsa-miR-623, hsa-miR-625-3p, hsa-miR-633, hsa-miR-637, hsa-miR-638, hsa-miR-644a, hsa-miR-6503-3p, hsa-miR-6508-5p, hsa-miR-6509-5p, hsa-miR-651-3p, hsa-miR-6515-3p, hsa-miR-6515-5p, hsa-miR-654-3p, hsa-miR-670-3p, hsa-miR-671-5p, hsa-miR-6717-5p, hsa-miR-6730-5p, hsa-miR-6731-3p, hsa-miR-6731-5p, hsa-miR-6735-5p, hsa-miR-6737-5p, hsa-miR-6738-5p, hsa-miR-6745, hsa-miR-6747-5p,
hsa-miR-6749-3p, hsa-miR-6750-5p, hsa-miR-6751-5p, hsa-miR-6753-5p, hsa-miR-6757-5p, hsa-miR-6758-3p, hsa-miR-6764-3p, hsa-miR-6771-3p, hsa-miR-6780b-3p, hsa-miR-6782-5p, hsa-miR-6783-3p, hsa-miR-6783-5p, hsa-miR-6788-5p, hsa-miR-6795-5p, hsa-miR-6797-5p, hsa-miR-6803-5p, hsa-miR-6804-3p, hsa-miR-6812-5p, hsa-miR-6816-3p, hsa-miR-6817-3p, hsa-miR-6819-5p, hsa-miR-6822-5p, hsa-miR-6824-3p, hsa-miR-6826-5p, hsa-miR-6830-5p,
hsa-miR-6832-3p, hsa-miR-6833-5p, hsa-miR-6845-3p, hsa-miR-6849-5p, hsa-miR-6859-5p, hsa-miR-6861-3p, hsa-miR-6861-5p, hsa-miR-6866-3p, hsa-miR-6871-5p, hsa-miR-6873-3p, hsa-miR-6873-5p, hsa-miR-6876-5p, hsa-miR-6877-5p, hsa-miR-6878-5p, hsa-miR-6879-5p, hsa-miR-6880-5p, hsa-miR-6885-5p, hsa-miR-6887-5p, hsa-miR-6888-5p, hsa-miR-6890-5p, hsa-miR-6892-5p, hsa-miR-7-5p, hsa-miR-708-5p, hsa-miR-7109-5p, hsa-miR-7110-3p,
hsa-miR-7159-3p, hsa-miR-7159-5p, hsa-miR-7162-3p, hsa-miR-744-5p, hsa-miR-759, hsa-miR-760, hsa-miR-764, hsa-miR-769-3p, hsa-miR-7843-5p, hsa-miR-7847-3p, hsa-miR-7977, hsa-miR-7978, hsa-miR-8053, hsa-miR-8059, hsa-miR-8067, hsa-miR-8080, hsa-miR-8084, hsa-miR-8085, hsa-miR-8485, hsa-miR-875-5p, hsa-miR-876-3p, hsa-miR-885-5p, hsa-miR-892c-5p, hsa-miR-9-5p, hsa-miR-92a-3p,
hsa-miR-93-5p, hsa-miR-936, hsa-miR-9500, hsa-miR-98-5p, hsa-miR-99a-5p
